Organism: Homo sapiens
Source: Enrichr library Elsevier Pathway Collection
Set type: genes taking part in a curated pathway
Resource: http://www.transgene.ru/disease-pathways/

Genes (9):
- FOXE1 (forkhead box E1)
- HHEX (hematopoietically expressed homeobox)
- NKX2-1 (NK2 homeobox 1)
- NKX2-5 (NK2 homeobox 5)
- PAX8 (paired box 8)
- SECISBP2 (SECIS binding protein 2)
- TBX1 (T-box transcription factor 1)
- TSHR (thyroid stimulating hormone receptor)
- WWTR1 (WW domain containing transcription regulator 1)

Gene set: Proteins Involved in Thyroid Dysgenesis
